cell cleavage delayed
Caenorhabditis elegans, WormBase phenotype annotations

Any variation that causes a delay in the stereotypical cleavage event compared to control.

Identifier: WBPhenotype:0000267
Parent terms: is a cell cleavage variant; is a retarded heterochronic variations

Genes whose perturbation gives this phenotype (2):
- cdc-48.3 (ATPase family protein 2 homolog): (RNAi) WBPaper00032264
- pop-1 (Protein pop-1): (RNAi) WBPaper00002871
